Organism: Saccharomyces cerevisiae
Source: YeastEnrichr library GO Biological Process 2018
Set type: genes annotated to a Gene Ontology biological process

Genes (14):
ERT1, SWI3, HAP2, GSM1, HAP4, SNF5, RDS2, SWI1, HAP3, HAP1, USV1, HAP5, MIG3, IMP2'

Set: carbon catabolite regulation of transcription from RNA polymerase II promoter (GO:0000429)
